Disease: Atrial Fibrillation
Species: Homo sapiens
Database: DisGeNET, all sources
UMLS: C0004238
Class: Disease or Syndrome

Score 0.3 or more (161):
KCNH2, ZFHX3, CAV1, GJA5, KCNN3, PITX2, SCN5A, TBX5, HCN4, SCN10A, KCNJ2, NKX2-5, PLN, NEURL1, KCNJ5, MYH7, TTN, PRRX1, SOX5, HAND2, CAND2, SYNE2, SIRT1, AOPEP, CASQ2,
ERBB4, KCND3, SMAD7, WNT8A, TNFSF12, NEBL, SYNPO2L, RBM20, ASAH1, CAMK2D, CDK6, CDKN1A, DGKB, ACE, EPHA3, ESR2, GTF2I, GYPC, IGF1R, KCNN2, KIF3C, MAPT, MYH6, PAK2, PKP2,
PPP2R3A, PTK2, RPL3L, RPS2, ATXN1, SLIT3, THRB, VWF, WNT3, LHX3, SSPN, DPF3, CUL4A, PPFIA4, HERC1, HIP1R, CYTH1, AKAP6, GOSR2, CREB5, SH3PXD2A, USP34, USP3, UBE4B, COG5,
SCMH1, XPO7, FRMD4B, CEP68, SUN1, SPATS2L, LRIG1, SLC27A6, MEX3C, TUBA8, CASZ1, FBRSL1, ZNF462, GNB4, NUCKS1, ARMH3, ARHGAP10, LRMDA, MYO18B, AGBL4, NAV2, PHLDB2, MYOCD, FBXO32, ZPBP2,
MIR1-1HG, BEST3, GCOM1, SLC9B1, XXYLT1, DNAH10, REEP3, KDM1B, SLC35F1, TEX41, LINC01426, TTN-AS1, EDN1, KCNA5, NOS3, NPPB, CYP2C19, GATA4, KCNE2, KCNE5, MYOZ1, CAV2, HTR4, SELE, HSF2,
KCNJ8, ABCC9, OPN1SW, CALU, CFL2, CGA, DES, FGF5, GJA1, NR3C1, HSPG2, MYO1C, NACA, PSMB7, SGCA, SORL1, SOX15, WIPF1, XPO1, MYOT, ARNT2, WDR1, UST, SNRNP27, PHLDA1,
MBD5, GOPC, IRF2BPL, REEP1, MYPN, LINC00477, C1orf185, LINC01142, LRRC10, MIR30B, MIR6500

Score 0.1 to 0.3 (92):
- KCNQ1 (potassium voltage-gated channel subfamily Q member 1)
- NPPA (natriuretic peptide A)
- TFPI (tissue factor pathway inhibitor)
- LMNA (lamin A/C)
- CACNA1C (calcium voltage-gated channel subunit alpha1 C)
- IL6R (interleukin 6 receptor)
- ANK2 (ankyrin 2)
- SMAD3 (SMAD family member 3)
- MTHFR (methylenetetrahydrofolate reductase)
- PPARG (peroxisome proliferator activated receptor gamma)
- NUP155 (nucleoporin 155)
- FAF1 (Fas associated factor 1)
- GATA5 (GATA binding protein 5)
- CACNB2 (calcium voltage-gated channel auxiliary subunit beta 2)
- SNTA1 (syntrophin alpha 1)
- PRKAG2 (protein kinase AMP-activated non-catalytic subunit gamma 2)
- TNFSF12-TNFSF13 (TNFSF12-TNFSF13 readthrough)
- CDKN2B-AS1 (CDKN2B and CDKN2A antisense cis and trans regulatory RNA 1)
- AGT (angiotensinogen)
- ALB (albumin)
- SLC25A4 (solute carrier family 25 member 4)
- ANXA4 (annexin A4)
- ATP2B1 (ATPase plasma membrane Ca2+ transporting 1)
- CACNA2D1 (calcium voltage-gated channel auxiliary subunit alpha2delta 1)
- CRP (C-reactive protein)
- DTNA (dystrobrevin alpha)
- HBEGF (heparin binding EGF like growth factor)
- CELSR2 (cadherin EGF LAG seven-pass G-type receptor 2)
- F10 (coagulation factor X)
- FOS (Fos proto-oncogene, AP-1 transcription factor subunit)
- GCKR (glucokinase regulator)
- IL6 (interleukin 6)
- ITPK1 (inositol-tetrakisphosphate 1-kinase)
- KCNE1 (potassium voltage-gated channel subfamily E regulatory subunit 1)
- LGALS3 (galectin 3)
- LIPC (lipase C, hepatic type)
- FADS1 (fatty acid desaturase 1)
- PLCG1 (phospholipase C gamma 1)
- POLG (DNA polymerase gamma, catalytic subunit)
- REN (renin)
- RYR2 (ryanodine receptor 2)
- TCF7L2 (transcription factor 7 like 2)
- TGFB1 (transforming growth factor beta 1)
- TNF (tumor necrosis factor)
- XK (X-linked Kx blood group antigen, Kell and VPS13A binding protein)
- SLC30A3 (solute carrier family 30 member 3)
- ALDH1A2 (aldehyde dehydrogenase 1 family member A2)
- ZPR1 (ZPR1 zinc finger)
- BAZ1B (bromodomain adjacent to zinc finger domain 1B)
- FADS2 (fatty acid desaturase 2)
- GDF15 (growth differentiation factor 15)
- CERT1 (ceramide transporter 1)
- AGPAT2 (1-acylglycerol-3-phosphate O-acyltransferase 2)
- POLG2 (DNA polymerase gamma 2, accessory subunit)
- TAB2 (TGF-beta activated kinase 1 (MAP3K7) binding protein 2)
- SIK3 (SIK family kinase 3)
- BSCL2 (BSCL2 lipid droplet biogenesis associated, seipin)
- PKD2L2 (polycystin 2 like 2, transient receptor potential cation channel)
- GRHL1 (grainyhead like transcription factor 1)
- RRM2B (ribonucleotide reductase regulatory TP53 inducible subunit M2B)
- TNNI3K (TNNI3 interacting kinase)
- POLK (DNA polymerase kappa)
- SEMA5B (semaphorin 5B)
- MAML3 (mastermind like transcriptional coactivator 3)
- ZCCHC8 (zinc finger CCHC-type containing 8)
- PEX26 (peroxisomal biogenesis factor 26)
- TWNK (twinkle mtDNA helicase)
- CRAMP1 (cramped chromatin regulator 1)
- SUGP1 (SURP and G-patch domain containing 1)
- ABHD17C (abhydrolase domain containing 17C, depalmitoylase)
- SLC39A8 (solute carrier family 39 member 8)
- GMCL1 (germ cell-less 1, spermatogenesis associated)
- FTO (FTO alpha-ketoglutarate dependent dioxygenase)
- TMEM43 (transmembrane protein 43)
- CCDC92 (coiled-coil domain containing 92)
- ALPK1 (alpha kinase 1)
- SLC25A26 (solute carrier family 25 member 26)
- LINC00964 (long independently transcribed non-coding RNA 964)
- PLCXD2 (phosphatidylinositol specific phospholipase C X domain containing 2)
- CAVIN1 (caveolae associated protein 1)
- DCBLD1 (discoidin, CUB and LCCL domain containing 1)
- CEP85L (centrosomal protein 85L)
- LINC02245 (long independently transcribed non-coding RNA 2245)
- DNAH10OS (dynein axonemal heavy chain 10 opposite strand)
- MYZAP (myocardial zonula adherens protein)
- LINC02269 (long independently transcribed non-coding RNA 2269)
- LIPC-AS1 (LIPC antisense RNA 1)
- LINC02576 (long independently transcribed non-coding RNA 2576)
- LINC01629 (long independently transcribed non-coding RNA 1629)
- LINC01681 (long independently transcribed non-coding RNA 1681)
- DINOL (damage induced long noncoding RNA)
- PANCR (PITX2 adjacent non-coding RNA)

Score below 0.1, mostly text-mined (686):
CYP2C9, CYP11B2, KCNK3, MMP9, VKORC1, F3, SERPINA5, TNNI3, MIR21, CAD, IL1B, NR3C2, MMP2, SERPINE1, TTR, P2RY12, COPD, ADRB1, AGTR1, ANGPT2, CREM, DPP4, F2, SMAD2, ACE2,
FSD1, FSD1L, NLRP3, ATP2A2, VPS51, CCN2, F2R, IGF1, CCL2, SELP, TIMP1, TIMP2, FGF23, C20orf181, CST3, DECR1, DLD, IL10, ITGB2, LAD1, MYL4, ABCB1, MAPK3, SCN1B, SCN2B,
SCN4B, SLN, STAT3, THBD, NR1I2, ADIPOQ, PCLAF, KCNE3, ABCB6, TCFL5, NOC2L, SCN3B, PCSK9, MIR106B, MIR328, ACTN2, APLNR, BCL2, CD40LG, CETP, COL1A1, CYP3A4, GATA6, IL1A, LPA,
MYBPC3, NGF, TNFRSF11B, RAC1, TRPC3, VCAM1, VEGFA, APLN, SIGMAR1, CUX2, PLA2G15, ACSS2, SLC52A2, CAAP1, ACCS, PWAR1, NLRP6, MIR150, MIR29A, ACVR1B, ADH1B, ADM, APOE, AVP, BAX,
BDNF, CALCR, CALR, CASP8, CAV3, CD14, CD44, CHI3L1, LYST, COL4A2, CP, CRH, FCGR3A, FCGR3B, FN1, GCG, GRK5, HIF1A, HMGB1, HMOX1, HSPA4, HSPA8, IDE, CXCL8, IL18,
INSRR, ITGA2B, KCNK1, KNG1, MAP6, MSR1, NHS, OAT, PLAT, PLG, POMC, PON1, MAPK9, PSMB8, PTH, RBBP6, RNASE1, ROS1, S100B, TSPAN31, CXCL12, SHBG, SHOX2, SLC5A2, SLC6A3,
SOD1, ST2, STAR, STK11, TAT, TGFBR1, TH, TIMP4, SLC30A1, CYP4F2, PRKRA, KAT2B, CHAF1A, SPRY1, RAPGEF3, C1QL1, ADAMTS13, WDHD1, MMRN1, SMUG1, AMACR, KCNE4, PART1, MINK1, NOX4,
AHSP, NANS, TRPM7, ZNF415, RETN, JPH2, GAS5, ADGRE4P, MIR146A, MIR155, MIR223, MIR26B, MIR27B, MIR133B, MIR499A, MIR483, MIR208B, FAS-AS1, PGR-AS1, SERPINA3, ABCA4, ABO, ACP3, ACTG1, ACTG2,
ADA, ADAM10, ADCYAP1R1, PLIN2, PARP1, ADRA2C, AFA, AGER, AKT1, ALDH2, ANPEP, APOA1, APP, ARAF, RHOA, STS, SERPINC1, ATF4, ATM, ATP2A3, ATP7B, BCHE, BCL2A1, HCN2, BMP7,
BTF3P11, BTK, SLC25A20, CAPN1, CAPN2, CASP1, CASP3, CASP9, CAT, MS4A1, CD28, CD40, CD68, CES1, CTSC, CHAT, CHGA, CHRM2, CLIC2, COL1A2, COL9A1, COL9A2, COL9A3, COMP, KLF6,
CPB1, CPM, CRYGC, CSE1L, CSH1, CSH2, CTNNB1, CTNND1, CTRL, CYBB, CYP1A2, CYP2J2, CYP3A5, DAB2, CD55, DCC, DDT, NQO1, DMD, ATN1, DUSP2, ECT2, EDN2, EDNRB, EFNA5,
EGFR, ELAVL2, ELK3, ELN, EMD, MARK2, ENO2, ENPEP, EPHX2, EPO, ERCC6, ETV1, EZH2, F2RL1, F5, F7, F8, FABP4, FABP3, FANCC, PTK2B, FANCF, FBN1, FGB, FGF2,
FGF13, FGFR4, VEGFD, FKBP1A, FKBP1AP1, FKBP1AP2, FKBP1AP3, FKBP1AP4, FLOT2, FOLH1, GAP43, GC, GCH1, GGCX, GGT1, CBLIF, GJA4, GLA, GLP1R, GLS, GNB3, GNRHR, GPT, GSK3B, GSN,
HARS1, HGF, NRG1, HLA-C, HNF4A, AGFG2, HRC, HSD11B1, HSD11B2, HSPA1L, HSPB1, HSPB2, HSPD1, TNC, ICAM1, IFNB1, IFNG, IFNGR2, IGFBP3, IGFBP7, CCN1, IL1RN, IL9, CXCR2, IL16,
FOXK2, INCENP, INPP5D, INPPL1, ITGA2, ITGA5, ITGAM, ITPR1, KCNB1, KCNJ3, KCNJ11, KCNK2, KIT, LBR, LCAT, LEP, LIMK1, LIPE, LOX, LOXL2, LRP5, EPCAM, MCL1, MET, MFAP4,
MIF, ATXN3, MLLT6, MME, MMP1, MMP3, MMP7, MPO, MSRA, MT3, MTR, MYD88, NDUFS4, NFATC3, NFATC4, NOS2, NPPC, NPR1, NTF3, NUCB2, OLR1, OSM, PAK1, REG3A, PCYT1A,
PDE4D, PDGFRA, PDGFRB, PDK4, PENK, PEPD, ABCB4, PIK3CA, PIK3CB, PIK3CD, PIK3CG, PKD2, PLEC, PPA1, PPBP, PPOX, PPP1R3A, NPY4R, PRKCA, PRKCB, PRKCD, MAPK1, MAP2K1, PROC, PSMB10,
PSMD4, PTGS2, PTPN11, PTPRC, PTX3, PVR, PVT1, RAF1, RARRES2, RBP4, REG1A, RENBP, RLN2, RPE, RPS27A, RRAS, SCN2A, SCN8A, MAP2K4, SRSF5, SHC1, SLC2A3, SLC6A8, SMPD1, SNAI1,
SOAT1, ST13, SULT2A1, ETF1P2, TAC1, TACR3, MAP3K7, CNTN2, TBL1X, TRA, TERT, TFAP2A, TGFBI, THBS2, THOP1, THY1, TIMP3, TSPAN8, TP53, TPO, HSP90B1, TRAF2, TRAF6, TRPC1, TSC1,
TSC2, TYRP1, UBC, UCHL1, UCP1, VASP, WNT1, WNT5A, ZAP70, ZNF143, MANF, PLA2G7, ARHGEF5, NR4A3, MLLT10, CDK2AP1, USP9X, ARID1A, CMAHP, RECK, DOC2A, KCNAB2, LGR5, PSMG1, TNFSF13,
TNFSF10, ADAM15, TNFRSF11A, CES2, HDAC3, ASAP2, TIMELESS, WASF1, HSPB3, HGS, SLC28A1, SLC33A1, NOG, NHERF2, KL, FHL5, TBPL1, BCAR1, RGS6, RAPGEF5, SNX17, MVP, CASP8AP2, SRA1, HDAC5,
GJC1, KCNK7, G3BP1, PDZK1IP1, ATP6AP2, BET1, APBB3, AKR1A1, ANAPC10, CAP2, ATG7, ARID3B, MRPS30, PPARGC1A, JTB, UTS2, PAPOLA, FASTK, PRSS21, STIP1, KCNQ1OT1, WWP1, FILIP1L, PHB2, ACOT7,
PDAP1, TUSC2, COG2, ZHX2, GPD1L, WWC1, NPTXR, HEY2, NNT, CD2AP, LY96, ARIH1, SH2B1, PRPF31, FGF21, HAVCR1, SNORD44, IL37, DESI1, SGSM3, SLCO1B3, FLVCR1, RMC1, KCNIP2, KCNIP1,
ASAP1, KCNK9, CSAD, ISYNA1, GDE1, IL17D, CNTN5, KRT20, MTPAP, CTNNBL1, KCNQ5, KCNK13, MAP3K7CL, PELI1, SALL4, SLC24A3, PRM3, SIL1, GREM2, NIBAN2, AGXT2, MMP28, EHMT1, LINC00472, VOPP1,
MFRP, SESN2, SPATC1L, ECRG4, HOPX, EBPL, KRT90P, WNT3A, KCNK17, GGTLC1, CACNA2D4, MUC16, PRRT2, C1QTNF5, JAML, SLCO6A1, NKX2-6, TRIM69, TRPM6, SIRPA, SESN3, TICAM1, GDF7, PPM1K, SLC35G1,
CRYGEP, FOLH1B, IL27, H19, CCDC141, C1QTNF9, TSPAN33, ACTBL2, GSTK1, ENHO, SLC22A25, SMIM10L2A, HAGLR, CASC15, MIRLET7B, MIR106A, MIR10A, MIR122, MIR125A, MIR126, MIR132, MIR133A2, MIR137, MIR142, MIR15B,
MIR20A, MIR206, MIR31, MIR34A, MIR17HG, POTEKP, MIR342, TRIM72, MIR146B, POTEM, SMIM10L2B, LINC00273, GGTLC5P, MIR590, MIR92B, SNORD118, GGTLC3, GGT2P, CCR2, GGTLC4P, RGPD2, PSS, TLX1NB, ZGLP1, TRAP,
NPPA-AS1, MIR4279, MIR3149, HOTAIRM1, TMX2-CTNND1, PCAT1, NPY4R2, EMSLR, LOC102724197, CERNA3, SIRT1-AS
